# ZFP28

Organism: Homo sapiens
Source: Harmonizome dataset Pathway Commons Protein-Protein Interactions
Set type: interacting protein
Association: protein-protein associations from low-throughput or high-throughput protein-protein interaction data
Measurement: association by data aggregation

ZFP28 zinc finger protein.  (NCBI Entrez Gene Database, 140612)

Genes (7):
C8orf33, PPP2CB, HMOX2, UBC, KDM1A, NRF1, PRKRA

Link: http://www.ncbi.nlm.nih.gov/gene/140612
